# FUBP3 (far upstream element binding protein 3)

Organism: Homo sapiens
Source: TFLink, small-scale evidence

Targets (1):
- FGF9 (fibroblast growth factor 9): inferred by curator [TRRUST]; PMID 29087512, 21252297
